Organism: Homo sapiens
Source: miEAA, GO Annotations indirect mature

microRNAs (47):
hsa-miR-1273h-5p, hsa-miR-149-3p, hsa-miR-149-5p, hsa-miR-1827, hsa-miR-1910-3p, hsa-miR-219b-3p, hsa-miR-2467-3p, hsa-miR-26b-5p, hsa-miR-302f, hsa-miR-30b-3p, hsa-miR-3192-5p, hsa-miR-324-3p, hsa-miR-3612, hsa-miR-3613-3p, hsa-miR-3689a-3p, hsa-miR-3689b-3p, hsa-miR-3689c, hsa-miR-371a-5p, hsa-miR-371b-5p, hsa-miR-372-5p, hsa-miR-373-5p, hsa-miR-377-5p, hsa-miR-4257, hsa-miR-4282, hsa-miR-4468,
hsa-miR-455-3p, hsa-miR-4728-5p, hsa-miR-4756-3p, hsa-miR-490-3p, hsa-miR-508-3p, hsa-miR-5186, hsa-miR-6086, hsa-miR-616-5p, hsa-miR-626, hsa-miR-6499-3p, hsa-miR-650, hsa-miR-6511a-5p, hsa-miR-6516-5p, hsa-miR-6779-5p, hsa-miR-6780a-5p, hsa-miR-6785-5p, hsa-miR-6799-5p, hsa-miR-6876-3p, hsa-miR-6883-5p, hsa-miR-7-1-3p, hsa-miR-7106-5p, hsa-miR-7851-3p

microRNA set: spermine synthase activity (GO:0016768)
